Organism: Xenopus laevis
Source: Alliance of Genome Resources disease annotations
Evidence codes: IEA electronic annotation

Associated genes (1):
- bbip1.L (BBSome interacting protein 1 L homeolog): implicated via orthology, IEA based on BBIP1 (Hsa)

Disease: Bardet-Biedl syndrome 18
A Bardet-Biedl syndrome that has material basis in homozygous mutation in the BBIP1 gene on chromosome 10q25.
Identifier: DOID:0110140
Synonyms: BBS18
Parent terms: is a Bardet-Biedl syndrome
